# Neoplasm Of Small Intestine

Organism: Homo sapiens
Source: Harmonizome dataset DisGeNET Gene-Disease Associations
Set type: disease
Association: gene-disease associations curated from genetic association studies
Measurement: genetic association by data aggregation from genome-wide association and other genetic association studies

Genes (9):
KIT LMNA PDGFRA SDHA SDHB SDHC SMAD4 STK11 WRN

Link: https://www.disgenet.org/browser/0/1/0/C0345832
